# Mdc1

Organism: Mus musculus
Source: miEAA, miRTarBase mature

microRNAs (14):
- mmu-miR-1195
- mmu-miR-706
- mmu-miR-3082-5p
- mmu-miR-3089-5p
- mmu-miR-10a-5p
- mmu-miR-298-5p
- mmu-miR-546
- mmu-miR-339-5p
- mmu-miR-1946a
- mmu-miR-709
- mmu-miR-1199-5p
- mmu-miR-5135
- mmu-miR-450b-5p
- mmu-miR-10b-5p
